# Tissue expression cluster 39: Testis - Nuclear processes

Organism: Homo sapiens
Source: Human Protein Atlas

Genes (296):
CEP170 RIOK1 COPS7B PPM1G ZC3H10 CCDC77 ANKRD27 SPATC1 NLRP2 EYA3 LY6K TWNK RDM1 TEX10 DMTF1 TBK1 ZBTB39 AHCTF1 CPA5 PKMYT1 DDX39A CCDC117 CNOT10 VIPAS39 INO80C
OIP5 VASH2 LRR1 CDC25C HOMEZ GART ZNF100 FAM221B MCM8 CPSF3 UBA2 SNRNP40 ZNF398 NUP54 CYP2F1 NAA15 IQCB1 SLC25A19 ARID2 PDCD11 VCF1 ZNF485 MED26 TGM7 DESI2
ZNF202 RPP38 UBR5 ODC1 AURKA NHEJ1 KDM2A ZNF85 KIAA0586 NUP188 EHD1 ORC2 SMPD4 XRCC6 GTF2E1 C12orf42 RAN LYAR GGNBP2 SOWAHD RBBP4 MDC1 RNF19A INTS8 C12orf56
CLEC20A TCL1B WDR75 GTF2A2 ARRDC5 SUSD3 NUP88 KANSL1 KNSTRN IL31RA CSAG3 PAN2 DR1 RPP30 CBX2 TMA16 SPRTN INTS6L PSMG2 DONSON ITPRIPL1 KIF24 THOC1 UIMC1 KIF2C
TBPL1 PPP2R3C SF3A1 ZSCAN25 ADNP GCC1 PBK TM4SF19 SNAP29 DDX50 FANCM BRD1 DCAF5 ZNF18 ZW10 PSMA6 PMS1 KATNA1 NFRKB CDKN3 MEMO1 ISG20L2 TAF5 TIMD4 ZWILCH
MORC2 NUP98 PIP5K1A EHMT1 ELAVL1 ZNF689 FEM1B DNAJC5B MLLT10 PROSER3 MEX3C KPNA2 NEK2 CMTR1 BRAP FAM216A EXOSC9 HARBI1 AFG2A ASXL1 GABPB2 TTI2 RNF19B SGO2 DMC1
ZCCHC7 KNL1 APOBEC3C USP29 ZMYM5 USP7 UBTD2 IK CFAP20DC ZNF839 MTRF1 HENMT1 BNC1 RMND5B EXOSC3 H2BC11 UTP18 CTNNBL1 POLR3C SMC6 UBE2N TRAPPC8 STK11IP DRG1 CHRNB4
CCDC97 CHIC2 CHD1 KMT2B NCOA5 ZNF236 L3MBTL3 CNTROB ZNF16 XPO5 ACTL6A RNF38 GMPS MTHFSD PCID2 ZDHHC3 NT5DC4 CYB5R4 CNOT1 ZNF318 CUL3 CSE1L SMARCA4 CLEC12B MBTD1
BUD13 FBXW10B NLRP4 TRMT1L ZNF410 NGLY1 ATF7IP2 RBM26 ATXN7L1 DDX19B TP53RK INTS9 GLRX3 BZW1 POLG2 SPATA1 CPSF2 TIPIN FIP1L1 ZNF200 DCAF12 AUNIP MROH2A ZNF609 TBP
POLR2D HEATR1 ATRIP TAF4B SIN3A CWF19L1 RANBP9 LRRC37A2 DMRTA2 EIF4E DUS2 TPR WDR53 SAP130 INPP1 RAE1 TUBG1 R3HCC1L G2E3 TRIP13 SUPT20H SPAG5 DIAPH3 CEP85L WAPL
ANAPC7 ZKSCAN4 S100PBP MBD2 OTOA CIAPIN1 ACBD6 ANKLE2 ZNF345 EXOSC8 NUP107 DCAF1 FAAP24 WNT1 AP1M1 ZPR1 NDUFAF7 JPT1 C18orf54 DSN1 EDC3 BEND4 ZFC3H1 ARL4A FBXL20
IL4I1 ESCO1 METTL13 NUP62 URB2 ZNF766 ANKRD55 PPWD1 ATP8B3 TBCCD1 RIOX1 CCT2 METAP1 UTP20 KLHL36 INTS7 LTA TRIP12 QRICH1 LIG3 OVOL1
